microRNA set: positive regulation of neuron death (GO:1901216)
Species: Homo sapiens
Database: miEAA, GO Annotations indirect mature

microRNAs (514):
hsa-let-7a-2-3p, hsa-let-7a-3p, hsa-let-7a-5p, hsa-let-7b-3p, hsa-let-7c-3p, hsa-let-7d-5p, hsa-let-7f-1-3p, hsa-let-7f-2-3p, hsa-let-7g-3p, hsa-miR-1-3p, hsa-miR-101-3p, hsa-miR-101-5p, hsa-miR-103a-3p, hsa-miR-106a-5p, hsa-miR-106b-5p, hsa-miR-1179, hsa-miR-1184, hsa-miR-1185-1-3p, hsa-miR-1185-2-3p, hsa-miR-1199-5p, hsa-miR-1205, hsa-miR-1208, hsa-miR-1224-3p, hsa-miR-1228-5p, hsa-miR-1234-3p,
hsa-miR-1237-5p, hsa-miR-124-3p, hsa-miR-1245a, hsa-miR-1246, hsa-miR-125a-3p, hsa-miR-125a-5p, hsa-miR-125b-1-3p, hsa-miR-126-3p, hsa-miR-1260a, hsa-miR-1260b, hsa-miR-1265, hsa-miR-1275, hsa-miR-1277-5p, hsa-miR-128-3p, hsa-miR-1286, hsa-miR-129-1-3p, hsa-miR-1292-3p, hsa-miR-1295b-5p, hsa-miR-1297, hsa-miR-1303, hsa-miR-1304-3p, hsa-miR-1305, hsa-miR-130a-3p, hsa-miR-130b-3p, hsa-miR-130b-5p,
hsa-miR-139-5p, hsa-miR-146a-3p, hsa-miR-146a-5p, hsa-miR-1470, hsa-miR-148a-3p, hsa-miR-148b-3p, hsa-miR-152-3p, hsa-miR-153-3p, hsa-miR-154-3p, hsa-miR-154-5p, hsa-miR-155-5p, hsa-miR-15a-5p, hsa-miR-15b-5p, hsa-miR-16-5p, hsa-miR-17-3p, hsa-miR-17-5p, hsa-miR-181a-5p, hsa-miR-181b-5p, hsa-miR-181c-5p, hsa-miR-181d-5p, hsa-miR-182-5p, hsa-miR-183-3p, hsa-miR-183-5p, hsa-miR-186-5p, hsa-miR-187-5p,
hsa-miR-188-3p, hsa-miR-18a-3p, hsa-miR-18a-5p, hsa-miR-190a-3p, hsa-miR-191-5p, hsa-miR-1910-5p, hsa-miR-1912-3p, hsa-miR-1915-5p, hsa-miR-192-5p, hsa-miR-193b-3p, hsa-miR-195-5p, hsa-miR-196b-5p, hsa-miR-199a-3p, hsa-miR-199a-5p, hsa-miR-199b-3p, hsa-miR-19a-3p, hsa-miR-19a-5p, hsa-miR-19b-1-5p, hsa-miR-19b-2-5p, hsa-miR-200b-3p, hsa-miR-200c-3p, hsa-miR-203a-3p, hsa-miR-204-3p, hsa-miR-204-5p, hsa-miR-205-5p,
hsa-miR-208a-5p, hsa-miR-208b-5p, hsa-miR-20a-5p, hsa-miR-20b-5p, hsa-miR-21-5p, hsa-miR-2115-3p, hsa-miR-2116-3p, hsa-miR-2117, hsa-miR-215-5p, hsa-miR-218-5p, hsa-miR-22-3p, hsa-miR-221-3p, hsa-miR-221-5p, hsa-miR-222-3p, hsa-miR-222-5p, hsa-miR-223-5p, hsa-miR-224-5p, hsa-miR-2276-3p, hsa-miR-24-1-5p, hsa-miR-24-2-5p, hsa-miR-24-3p, hsa-miR-2467-3p, hsa-miR-25-3p, hsa-miR-25-5p, hsa-miR-26a-1-3p,
hsa-miR-26a-5p, hsa-miR-26b-5p, hsa-miR-27a-3p, hsa-miR-2861, hsa-miR-297, hsa-miR-29a-3p, hsa-miR-29a-5p, hsa-miR-29b-3p, hsa-miR-29c-3p, hsa-miR-301a-3p, hsa-miR-301b-3p, hsa-miR-302a-3p, hsa-miR-302a-5p, hsa-miR-302b-3p, hsa-miR-302b-5p, hsa-miR-302c-3p, hsa-miR-302d-3p, hsa-miR-302d-5p, hsa-miR-302e, hsa-miR-3065-3p, hsa-miR-30a-5p, hsa-miR-30b-5p, hsa-miR-30c-5p, hsa-miR-30d-5p, hsa-miR-30e-5p,
hsa-miR-31-5p, hsa-miR-3116, hsa-miR-3121-3p, hsa-miR-3129-5p, hsa-miR-3130-5p, hsa-miR-3152-3p, hsa-miR-3153, hsa-miR-3156-3p, hsa-miR-3157-3p, hsa-miR-3158-5p, hsa-miR-3160-5p, hsa-miR-3161, hsa-miR-3163, hsa-miR-3175, hsa-miR-3177-5p, hsa-miR-3180-5p, hsa-miR-3184-3p, hsa-miR-3191-5p, hsa-miR-32-5p, hsa-miR-320e, hsa-miR-323b-3p, hsa-miR-326, hsa-miR-330-5p, hsa-miR-331-3p, hsa-miR-335-3p,
hsa-miR-335-5p, hsa-miR-338-3p, hsa-miR-339-5p, hsa-miR-33a-3p, hsa-miR-346, hsa-miR-34a-5p, hsa-miR-34b-3p, hsa-miR-34c-3p, hsa-miR-34c-5p, hsa-miR-3529-3p, hsa-miR-3606-3p, hsa-miR-3612, hsa-miR-3614-3p, hsa-miR-3622b-5p, hsa-miR-363-3p, hsa-miR-3659, hsa-miR-3662, hsa-miR-3666, hsa-miR-367-3p, hsa-miR-3677-5p, hsa-miR-3678-3p, hsa-miR-3680-5p, hsa-miR-3686, hsa-miR-3689a-5p, hsa-miR-3689b-5p,
hsa-miR-3689e, hsa-miR-3689f, hsa-miR-369-3p, hsa-miR-3691-3p, hsa-miR-371a-3p, hsa-miR-372-3p, hsa-miR-373-3p, hsa-miR-374a-5p, hsa-miR-374b-5p, hsa-miR-374c-5p, hsa-miR-375-3p, hsa-miR-376b-5p, hsa-miR-376c-5p, hsa-miR-377-3p, hsa-miR-382-5p, hsa-miR-383-3p, hsa-miR-383-5p, hsa-miR-3924, hsa-miR-3926, hsa-miR-3934-5p, hsa-miR-3973, hsa-miR-409-3p, hsa-miR-409-5p, hsa-miR-410-3p, hsa-miR-424-5p,
hsa-miR-425-5p, hsa-miR-4254, hsa-miR-4257, hsa-miR-4259, hsa-miR-4262, hsa-miR-4267, hsa-miR-4273, hsa-miR-4282, hsa-miR-429, hsa-miR-4295, hsa-miR-4297, hsa-miR-4303, hsa-miR-4307, hsa-miR-431-5p, hsa-miR-4312, hsa-miR-4427, hsa-miR-4438, hsa-miR-4443, hsa-miR-4446-5p, hsa-miR-4452, hsa-miR-4465, hsa-miR-4469, hsa-miR-4477a, hsa-miR-448, hsa-miR-4482-5p,
hsa-miR-4486, hsa-miR-4488, hsa-miR-449a, hsa-miR-4505, hsa-miR-4517, hsa-miR-4524a-5p, hsa-miR-4524b-5p, hsa-miR-4527, hsa-miR-4530, hsa-miR-4539, hsa-miR-454-3p, hsa-miR-4635, hsa-miR-4640-5p, hsa-miR-4643, hsa-miR-4646-5p, hsa-miR-4661-3p, hsa-miR-4662a-3p, hsa-miR-4665-5p, hsa-miR-4667-3p, hsa-miR-4668-5p, hsa-miR-4677-5p, hsa-miR-4680-3p, hsa-miR-4691-3p, hsa-miR-4691-5p, hsa-miR-4697-5p,
hsa-miR-4704-3p, hsa-miR-4706, hsa-miR-4714-5p, hsa-miR-4719, hsa-miR-4720-3p, hsa-miR-4722-5p, hsa-miR-4726-5p, hsa-miR-4731-5p, hsa-miR-4733-3p, hsa-miR-4749-5p, hsa-miR-4753-3p, hsa-miR-4755-3p, hsa-miR-4755-5p, hsa-miR-4760-3p, hsa-miR-4762-3p, hsa-miR-4766-5p, hsa-miR-4768-5p, hsa-miR-4769-3p, hsa-miR-4772-3p, hsa-miR-4775, hsa-miR-4777-3p, hsa-miR-4781-5p, hsa-miR-4789-5p, hsa-miR-4793-5p, hsa-miR-4796-3p,
hsa-miR-4798-3p, hsa-miR-4804-3p, hsa-miR-483-3p, hsa-miR-485-5p, hsa-miR-487a-3p, hsa-miR-487b-3p, hsa-miR-490-3p, hsa-miR-490-5p, hsa-miR-493-3p, hsa-miR-493-5p, hsa-miR-495-3p, hsa-miR-495-5p, hsa-miR-497-5p, hsa-miR-498-5p, hsa-miR-5006-3p, hsa-miR-5006-5p, hsa-miR-5007-3p, hsa-miR-500a-3p, hsa-miR-500a-5p, hsa-miR-501-5p, hsa-miR-5011-5p, hsa-miR-503-5p, hsa-miR-506-5p, hsa-miR-5089-3p, hsa-miR-5093,
hsa-miR-510-3p, hsa-miR-511-3p, hsa-miR-513a-3p, hsa-miR-513c-3p, hsa-miR-516a-3p, hsa-miR-5187-3p, hsa-miR-518a-5p, hsa-miR-518c-5p, hsa-miR-5191, hsa-miR-5196-3p, hsa-miR-519a-3p, hsa-miR-519b-3p, hsa-miR-519c-3p, hsa-miR-519d-3p, hsa-miR-519d-5p, hsa-miR-520a-3p, hsa-miR-520a-5p, hsa-miR-520b-3p, hsa-miR-520c-3p, hsa-miR-520d-3p, hsa-miR-520e-3p, hsa-miR-520f-3p, hsa-miR-520g-3p, hsa-miR-520h, hsa-miR-525-5p,
hsa-miR-526b-3p, hsa-miR-526b-5p, hsa-miR-527, hsa-miR-532-3p, hsa-miR-543, hsa-miR-548a-5p, hsa-miR-548ab, hsa-miR-548ad-5p, hsa-miR-548ae-5p, hsa-miR-548aj-5p, hsa-miR-548ak, hsa-miR-548am-5p, hsa-miR-548ap-5p, hsa-miR-548aq-5p, hsa-miR-548ar-5p, hsa-miR-548as-5p, hsa-miR-548au-5p, hsa-miR-548ay-5p, hsa-miR-548b-5p, hsa-miR-548bb-5p, hsa-miR-548c-3p, hsa-miR-548c-5p, hsa-miR-548d-5p, hsa-miR-548f-5p, hsa-miR-548g-5p,
hsa-miR-548h-5p, hsa-miR-548i, hsa-miR-548j-5p, hsa-miR-548n, hsa-miR-548o-5p, hsa-miR-548q, hsa-miR-548s, hsa-miR-548v, hsa-miR-548w, hsa-miR-548x-5p, hsa-miR-548y, hsa-miR-5580-3p, hsa-miR-5581-3p, hsa-miR-5581-5p, hsa-miR-5586-3p, hsa-miR-5586-5p, hsa-miR-559, hsa-miR-567, hsa-miR-5680, hsa-miR-5683, hsa-miR-5688, hsa-miR-5692b, hsa-miR-5692c, hsa-miR-5697, hsa-miR-5699-5p,
hsa-miR-571, hsa-miR-578, hsa-miR-5787, hsa-miR-582-5p, hsa-miR-584-5p, hsa-miR-590-3p, hsa-miR-600, hsa-miR-6073, hsa-miR-6077, hsa-miR-6083, hsa-miR-615-3p, hsa-miR-616-5p, hsa-miR-619-5p, hsa-miR-624-3p, hsa-miR-627-5p, hsa-miR-642a-3p, hsa-miR-642b-3p, hsa-miR-646, hsa-miR-650, hsa-miR-6502-3p, hsa-miR-6503-5p, hsa-miR-6504-3p, hsa-miR-6508-3p, hsa-miR-6515-3p, hsa-miR-655-3p,
hsa-miR-670-3p, hsa-miR-670-5p, hsa-miR-6731-5p, hsa-miR-6733-5p, hsa-miR-6739-3p, hsa-miR-6739-5p, hsa-miR-6741-5p, hsa-miR-6749-3p, hsa-miR-6751-3p, hsa-miR-6751-5p, hsa-miR-6755-3p, hsa-miR-6760-3p, hsa-miR-6764-3p, hsa-miR-6777-3p, hsa-miR-6777-5p, hsa-miR-6787-3p, hsa-miR-6792-3p, hsa-miR-6795-3p, hsa-miR-6803-5p, hsa-miR-6807-5p, hsa-miR-6809-3p, hsa-miR-6816-3p, hsa-miR-6817-3p, hsa-miR-6824-3p, hsa-miR-6833-3p,
hsa-miR-6838-5p, hsa-miR-6846-5p, hsa-miR-6848-5p, hsa-miR-6849-3p, hsa-miR-6854-3p, hsa-miR-6858-3p, hsa-miR-6867-5p, hsa-miR-6868-5p, hsa-miR-6872-3p, hsa-miR-6873-3p, hsa-miR-6882-3p, hsa-miR-6884-5p, hsa-miR-6885-3p, hsa-miR-6886-3p, hsa-miR-6887-3p, hsa-miR-6889-5p, hsa-miR-7-1-3p, hsa-miR-7-2-3p, hsa-miR-7-5p, hsa-miR-7107-5p, hsa-miR-7109-5p, hsa-miR-7110-3p, hsa-miR-7151-3p, hsa-miR-7156-5p, hsa-miR-744-5p,
hsa-miR-769-3p, hsa-miR-769-5p, hsa-miR-770-5p, hsa-miR-7855-5p, hsa-miR-8062, hsa-miR-8063, hsa-miR-8064, hsa-miR-8066, hsa-miR-8073, hsa-miR-8077, hsa-miR-8079, hsa-miR-8080, hsa-miR-8081, hsa-miR-8083, hsa-miR-8084, hsa-miR-8085, hsa-miR-8485, hsa-miR-873-5p, hsa-miR-874-3p, hsa-miR-875-5p, hsa-miR-877-3p, hsa-miR-889-3p, hsa-miR-890, hsa-miR-892c-5p, hsa-miR-9-5p,
hsa-miR-922, hsa-miR-924, hsa-miR-92a-3p, hsa-miR-92b-3p, hsa-miR-93-3p, hsa-miR-93-5p, hsa-miR-936, hsa-miR-937-5p, hsa-miR-938, hsa-miR-942-5p, hsa-miR-96-5p, hsa-miR-98-3p, hsa-miR-98-5p, hsa-miR-99b-3p
